# Cardiac fibrosis

Organism: Homo sapiens
Source: DisGeNET, all sources
Class: Disease or Syndrome

Score 0.3 or more (1):
TGFB1

Score 0.1 to 0.3 (18):
MMP9, SERPINE1, EDN1, FN1, ACE2, AGER, COL1A1, GHSR, GJA1, DMD, FBN1, MMP7, NFKBIA, MFN2, GHRL, PLEKHA7, AGT, LGALS3

Score below 0.1, mostly text-mined (278):
CCN2, SMAD3, MIR21, ST2, STAT3, ACTB, ACE, SMAD2, TNF, ANGPT2, VPS51, MMP2, REN, VEGFA, FGF23, TRPM7, NLRP3, NR3C2, NFE2L2, PLG, SPP1, MIR155, MIR29A, PARP1, AGTR1,
CRK, MAPK14, CYBB, DECR1, DNMT3A, DPP4, EGFR, F2RL1, GABPA, HSD11B1, IL6, RNR2, PIN1, PLAU, PPARD, PPARG, MAPK1, MAPK3, PTEN, CCL2, SLC5A2, SOX9, TACR1, TGM2, TLR2,
AIMP2, APLN, GRAP2, AHSA1, POSTN, UTS2, WWP2, SIRT3, SIRT1, BRD4, RNF19A, POLDIP2, FGF21, NOX4, CYTL1, GAS5, PDGFD, NLRC5, IL33, MIR143, MIR29B1, MIR29B2, MIR378A, AARS1, ACVR1B,
ACVRL1, ADM, ADRB1, AHR, ALDH2, ALOX15, AR, ABCC6, AREG, ATF3, ATM, B2M, BMI1, C5, C5AR1, CASP8, CAV3, CD44, CD69, CEBPB, CRP, CTF1, CTNNB1, CYP1A1, CYP11B2,
DAG1, DCN, DUSP1, S1PR1, ENG, ETS1, F3, FOXM1, FLNA, MTOR, GAS6, GCG, GDF2, MSTN, GRK5, NR3C1, GSK3B, GSN, HDAC1, HGF, HLA-DMB, NR4A1, HNF4A, HSF1, IFNG,
IGF1, CCN1, IL1B, IL10, IL16, ITGA2, KCNK2, KLK1, LEP, LOXL2, LUM, SMAD7, MDM2, MEF2A, MIF, CXCL9, MITF, NOS3, NOTCH2, DDR2, OGG1, OGN, OSM, PDGFRB, PFN2,
PKHD1, PLN, PML, PPARA, PRKCD, MAPK8, PTK2, RIT1, RLN2, RMRP, RNF4, RYR2, S100A4, SCN5A, CCL20, ST3GAL4, SLC6A4, SLC6A6, SMN1, SMN2, SMPD1, SPRR2B, TAC1, TGFBR1, TGFBR2,
TIMP2, TNFRSF1A, TRPC6, TTR, SUMO1, VIM, WNT1, PXDN, CXCR4, RASAL1, CILP, BHLHE40, CCN5, NR1I2, BCL10, TRPA1, SLC33A1, IL32, MSC, PPIG, KL, ATG5, HDAC9, SRA1, FSTL3,
JTB, RCAN3, INSL6, RASSF1, ITGA11, TRAM1, IL17RA, NOX1, HSPB7, SGSM3, LGALS13, DELEC1, TMED7, TNFRSF12A, SIRT7, RNF111, AGGF1, RETN, ACKR3, RCN3, MTA3, AARS2, MRTFA, RXFP1, ADGRL4,
NOD2, GREM2, SMURF2, TXNDC5, MIXL1, EVA1A, TIMM50, LRG1, PRAP1, LGALS16, TRPV3, ADAMTS16, RBM24, HOXA11-AS, LYPD5, TICAM2, MALAT1, MIR10A, MIR126, MIR130A, MIR132, MIR18A, MIR200B, MIR208A, MIR214,
MIR216A, MIR217, MIR221, MIR222, MIR223, MIR23B, MIR29C, MIR30A, MIR30E, MIR32, MIR98, MIAT, MIR133B, MIR323A, MIR328, MIR367, TRIM72, MIR384, MIR451A, MIR410, MIR495, MIR455, CRNDE, MIR1908, TMED7-TICAM2,
MIR711, PGR-AS1, RASSF1-AS1

UMLS: C1397307
